positive regulation of protein localization to chromosome, telomeric region
Bos taurus, Gene Ontology annotations

Any process that activates or increases the frequency, rate or extent of protein localization to chromosome, telomeric region.

Identifier: GO:1904816
Synonyms: positive regulation of protein localisation to chromosome, telomeric region; positive regulation of protein localization to telomere; up regulation of protein localisation to chromosome, telomeric region; up regulation of protein localization to chromosome, telomeric region; up regulation of protein localization to telomere; up-regulation of protein localisation to chromosome, telomeric region
Parent terms: is a positive regulation of protein localization; is a regulation of protein localization to chromosome, telomeric region
Regulates: positively regulates protein localization to chromosome, telomeric region
Aspect: biological process
Evidence codes: IEA electronic annotation

Genes annotated directly (1):
- GNL3 (G protein nucleolar 3): involved in, IEA
